GET complex
Schizosaccharomyces pombe, Gene Ontology annotations

An endoplasmic reticulum protein-containing complex that is conserved in eukaryotics and that mediates the insertion of tail-anchored proteins into the ER membrane. In yeast, includes Get1p, Get2p and Get3p proteins.

Identifier: GO:0043529
Parent terms: is a endoplasmic reticulum protein-containing complex
Aspect: cellular component
Evidence codes: IBA biological aspect of ancestor; IEA electronic annotation; ISO sequence orthology

Genes annotated directly (3):
- get1 (GET complex subunit Get1): part of, IEA; IBA
- get3 (GET complex ATPase subunit Get3): part of, IBA
- get2 (GET complex subunit Get2): part of, ISO
